microRNA set: UBIAD1
Species: Homo sapiens
Database: miEAA, miRTarBase mature

microRNAs (2):
- hsa-miR-192-5p
- hsa-miR-222-3p
